# retinitis pigmentosa 80

Organism: Homo sapiens
Source: Alliance of Genome Resources disease annotations
Evidence codes: IAGP association of genotype and phenotype

A retinitis pigmentosa that has material basis in homozygous or compound heterozygous mutation in the IFT140 gene on chromosome 16p13.

Associated genes (1):
- IFT140 (intraflagellar transport 140): implicated, IAGP

Identifier: DOID:0061111
Synonyms: RETINAL CILIOPATHY DUE TO MUTATION IN THE RETINITIS PIGMENTOSA-1 GENE; RP80
Parent terms: is a autosomal recessive disease; is a retinitis pigmentosa
